Organism: Homo sapiens
Source: miEAA, miRWalk GO mature

microRNAs (44):
hsa-let-7a-5p, hsa-let-7b-5p, hsa-let-7f-5p, hsa-miR-1-3p, hsa-miR-100-5p, hsa-miR-107, hsa-miR-10a-5p, hsa-miR-124-3p, hsa-miR-125a-5p, hsa-miR-1260b, hsa-miR-128-3p, hsa-miR-133a-3p, hsa-miR-140-5p, hsa-miR-143-3p, hsa-miR-148b-3p, hsa-miR-149-5p, hsa-miR-155-5p, hsa-miR-15a-5p, hsa-miR-16-5p, hsa-miR-181a-5p, hsa-miR-186-5p, hsa-miR-192-5p, hsa-miR-193a-3p, hsa-miR-193b-3p, hsa-miR-21-5p,
hsa-miR-215-5p, hsa-miR-218-5p, hsa-miR-22-3p, hsa-miR-223-3p, hsa-miR-25-3p, hsa-miR-26b-5p, hsa-miR-27a-3p, hsa-miR-27b-3p, hsa-miR-29b-3p, hsa-miR-29c-3p, hsa-miR-30a-5p, hsa-miR-324-5p, hsa-miR-335-5p, hsa-miR-484, hsa-miR-516a-3p, hsa-miR-516a-5p, hsa-miR-625-5p, hsa-miR-92a-3p, hsa-miR-99b-5p

microRNA set: GO0048706 embryonic skeletal system development
